L-methionine (R)-S-oxide reductase activity
Escherichia coli K-12, Gene Ontology annotations

Catalysis of the reaction: [thioredoxin]-disulfide + L-methionine + H2O = L-methionine (R)-S-oxide + [thioredoxin]-dithiol.

Identifier: GO:0033745
Parent terms: is a oxidoreductase activity, acting on a sulfur group of donors, disulfide as acceptor
Aspect: molecular function
Evidence codes: IBA biological aspect of ancestor; IDA direct assay; IEA electronic annotation

Genes annotated directly (2):
- msrC (free methionine-(R)-sulfoxide reductase): enables, IDA PMID:17535911; IEA; IBA
- msrB (methionine sulfoxide reductase B): enables, IDA PMID:11677230
